MEFENAMIC ACID
Homo sapiens, Harmonizome dataset DGIdb Drug Targets 2026

An aminobenzoic acid that is anthranilic acid in which one of the hydrogens attached to the nitrogen is replaced by a 2,3-dimethylphenyl group. Although classed as a non-steroidal anti-inflammatory drug, its anti-inflammatory properties are considered to be minor. It is used to relieve mild to moderate pain, including headaches, dental pain, osteoarthritis and rheumatoid arthritis. (Chemical Entities of Biological Interest Ontology, CHEBI_6717)

Link: https://dgidb.org/results?searchType=drug&searchTerms=MEFENAMIC ACID
Set type: drug
Association: protein-drug associations by data aggregation and curation
Measurement: association by data aggregation

Genes (14):
TRPM3, PTGS1, PTGS2, KCNQ1, KCNMA1, TDP1, PTGER2, HIF1A, CYP2C9, CYP2C19, CYP1A2, CYP2D6, CYP3A4, NFE2L2
